Relations of Homo sapiens MFSD5 in MSigDB transcription factor motif sets, through Pathway Commons

MFSD5 has its expression controlled by ARNT; ELK1; MAZ; MYB; MYC; NKX2-1; PAX3; PAX4; SP1; SREBF1; TCF3.